# EEC syndrome

Organism: Saccharomyces cerevisiae S288C
Source: Alliance of Genome Resources disease annotations
Evidence codes: IEA electronic annotation

A syndrome characterized by ectrodactyly, ectodermal dysplasia, and orofacial clefts (cleft lip-palate).

Associated genes (1):
- SAC7 (GTPase-activating protein SAC7): implicated via orthology, IEA based on Arhgap29 (Mmu)

Identifier: DOID:0060782
Synonyms: cleft lip-cleft palate-lobster claw deformity syndrome; ectrodactyly-cleft lip/palate syndrome; ectrodactyly, ectodermal dysplasia, and cleft lip-palate syndrome; ectrodactyly-ectodermal dysplasia-clefting (EEC) syndrome; ectrodactyly-ectodermal dysplasia-clefting syndrome; Rudiger syndrome 1
Parent terms: is a autosomal dominant disease; is a ectodermal dysplasia; is a syndrome; is a cleft palate; is a cleft lip
